Cancer cell, Esophagus, Esophageal Squamous Cell Carcinoma
Homo sapiens, CellMarker 2.0

Cell Ontology: CL:0001064
Papers: Immune suppressive landscape in the human esophageal squamous cell carcinoma microenvironment. Nature communications 2020 (PMID 33293583) | Dissecting the single-cell transcriptome network underlying esophagus non-malignant tissues and esophageal squamous cell carcinoma. EBioMedicine 2021 (PMID 34192657) | Multi-omic characterization of genome-wide abnormal DNA methylation reveals diagnostic and prognostic markers for esophageal squamous-cell carcinoma. Signal transduction and targeted therapy 2022 (PMID 35210398)
Tissue: Esophagus
Condition: Esophageal Squamous Cell Carcinoma

Marker genes (18):
- AREG (amphiregulin): experiment (PMID 35210398)
- CD163 (CD163 molecule): experiment (PMID 33293583)
- CD19 (CD19 molecule): experiment (PMID 33293583)
- CD1C (CD1c molecule): experiment (PMID 33293583)
- CD3G (CD3 gamma subunit of T-cell receptor complex): experiment (PMID 33293583)
- CD68 (CD68 molecule): experiment (PMID 33293583)
- CYFIP2 (cytoplasmic FMR1 interacting protein 2): experiment (PMID 35210398)
- EPCAM (epithelial cell adhesion molecule): experiment (PMID 34192657)
- HDAC11 (histone deacetylase 11): experiment (PMID 35210398)
- HOXC10 (homeobox C10): experiment (PMID 35210398)
- IGHG1 (immunoglobulin heavy constant gamma 1 (G1m marker)): experiment (PMID 33293583)
- IL3RA (interleukin 3 receptor subunit alpha): experiment (PMID 33293583)
- KLRD1 (killer cell lectin like receptor D1): experiment (PMID 33293583)
- KRT5 (keratin 5): experiment (PMID 34192657)
- SOX2 (SRY-box transcription factor 2): experiment (PMID 34192657)
- SYNE3 (spectrin repeat containing nuclear envelope family member 3): experiment (PMID 35210398)
- UBXN10 (UBX domain protein 10): experiment (PMID 35210398)
- VCAN (versican): experiment (PMID 33293583)
